Gene set: apob
Species: Homo sapiens
Database: Harmonizome dataset GeneRIF Biological Term Annotations
Description: apolipoprotein B. This gene product is the main apolipoprotein of chylomicrons and low density lipoproteins. It occurs in plasma as two main isoforms, apoB-48 and apoB-100: the former is synthesized exclusively in the gut and the latter in the liver. The intestinal and the hepatic forms of apoB are encoded by a single gene from a single, very long mRNA. The two isoforms share a common N-terminal sequence. The shorter apoB-48 protein is produced after RNA editing of the apoB-100 transcript at residue 2180 (CAA->UAA), resulting in the creation of a stop codon, and early translation termination. Mutations in this gene or its regulatory region cause hypobetalipoproteinemia, normotriglyceridemic hypobetalipoproteinemia, and hypercholesterolemia due to ligand-defective apoB, diseases affecting plasma cholesterol and apoB levels. [provided by RefSeq, Jul 2008] (NCBI Entrez Gene Database, 338)
Set type: biological term
Association: gene-biological term associations from literature-supported statements describing functions of genes
Measurement: association by literature curation

Genes (45):
APOA4, EGF, AMFR, SCARB1, PDIA3, MTTP, LIPG, PCSK9, ANGPTL3, FAF2, DPP4, ITGB1, MTOR, APOBEC1, LPA, HNF1A, BAG4, PTPN11, APOA2, LEP, CETP, HSPA5, VCP, CELF2, LPL,
SOAT1, APOM, APOB, SREBF1, SAA4, IRS1, APOE, DERL1, OLR1, LDLR, TOMM40, PIK3R1, APOC3, ETM2, RETN, MTHFR, APOA1, PON1, APOC2, VLDLR
